Transcription factor: MAC1 (Mac1p)
Species: Saccharomyces cerevisiae
Database: TFLink, small- and large-scale evidence

Targets (323):
ACO2, ACT1, AFG2, AGA1, AGA2, AIM19, AIM25, ALR2, AMD1, APL6, ARG4, ARO7, ATG33, ATP15, ATP18, ATP19, ATP5, AXL1, BAR1, BAT2, BDS1, BNI4, BUB3, BYE1, CCT4,
CDC14, CDC20, CDC39, CDC5, CDC60, CGR1, CHS1, CIT1, CNA1, COQ6, COS3, COS8, COX4, COX7, COX8, CRR1, CTF19, CTH1, CTR1, CTR2, CTR3, CTT1, CUP1-1, CUP9, CWH41,
CYC1, DAS1, DBF20, DBP6, DIP2, DMA2, DML1, DPL1, DRS1, DSD1, DSK2, DYS1, EDE1, EGD2, EMP47, ERD2, ERG8, ETT1, FAA4, FCP1, FET4, FET5, FLO5, FOL1, FRE1,
FRE7, FRT1, FTR1, FUN26, FUS1, GAD1, GAS2, GCD1, GCD11, GIC2, GLC3, GLK1, GND2, GNT1, GPA1, GPD1, GPH1, GPX2, GRS1, GRX2, GSY2, GYP7, HEL2, HIR2, HIS5,
HMF1, HNM1, HOS4, HRK1, HRP1, HSP104, HSP30, HXT17, IGD1, INO2, IPI3, IRC7, ISY1, KEX2, KIN1, KRE29, KRE6, LAM1, LDS2, LSB1, LSM5, MAG2, MAL33, MAS1, MCH4,
MCM5, MDM20, MDM31, MFA1, MHT1, MKK1, MPD1, MRM2, MRS6, MSC6, MSN2, MSS1, MSS4, MTC5, MTR4, MUB1, NAF1, NAT1, NDD1, NDE1, NDI1, NDJ1, NDT80, NMA111, NOG1,
NOP56, NOP58, NPC2, NRD1, NRG1, NSA1, NTO1, NUC1, OAC1, OMS1, OPY1, PDH1, PET309, PGM2, PHO12, PHO23, PHO5, PHO89, PIN4, PMC1, PMP1, PMP3, POP8, PPH3, PRE9,
PRM5, PRM8, PRO2, PRP9, PRT1, PST1, PUB1, PWP2, QCR8, RAD23, RAD30, RAD50, RAD52, RAD53, REE1, REH1, RGI1, RGM1, RNA1, RPA135, RPA34, RPC40, RPF1, RPL11A, RPL14A,
RPL16A, RPL18B, RPL1B, RPL20B, RPL40A, RPL7B, RPN10, RPN7, RPN8, RPP1B, RPP2A, RPS13, RPS14A, RPS8A, RPT1, RRB1, RRP14, RRP45, RRP5, RRP7, RSC58, RTT10, SAC1, SAD1, SAY1,
SDP1, SDS24, SEC8, SEN2, SET2, SFK1, SGF11, SIN3, SKO1, SMF2, SPI1, SRP1, SSA1, SSE2, SST2, STE2, STF2, SVF1, SWD1, SWH1, SWI1, SYM1, TAF6, TCD2, TDH1,
TEC1, TFB2, TFS1, TGL2, TIM21, TIR1, TMA20, TOR1, TOS4, TPO2, TPS2, TRM10, TRM44, TRM5, TRP4, TSL1, TY1A-DR5, TY1B-A, TY1B-DR6, TY1B-GR3, TY1B-H, TY1B-JR2, TY1B-LR1, TY1B-PL, TY1B-PR2,
TY2A-LR1, TY2B-DR1, TY2B-GR2, TY2B-LR1, TY2B-OR2, UBC7, UBP6, UBX3, UBX6, UFE1, UIP3, UME6, UTP15, UTP9, UTR1, VCX1, VHR2, VHS2, VID24, VIK1, VIP1, VMA11, VPS1, VPS33, VPS55,
VTC2, VTC3, WHI2, WSC3, WTM2, XRN1, YCK1, YCK3, YDC1, YGP1, YKU80, YLH47, YPK2, YPS3, YRF1-3, YRF1-4, YRF1-6, YRF1-7, YRO2, YTM1, ZPR1, ZRT1, ZRT2
